GO term: establishment of apical/basal cell polarity
Species: Gallus gallus
Database: Gene Ontology annotations
Description: The specification and formation of the polarity of a cell along its apical/basal axis.
Identifier: GO:0035089
Parent terms: is a establishment or maintenance of apical/basal cell polarity; is a establishment of monopolar cell polarity
Child terms with annotated genes: establishment of epithelial cell apical/basal polarity (6)
Aspect: biological process
Evidence codes: IEA electronic annotation

Genes annotated directly (1):
- SCRIB (scribble planar cell polarity protein): involved in, IEA

Further genes annotated to more specific terms (6):
- CDC42 (cell division cycle 42)
- MSN (moesin)
- MYO9A (myosin IXA)
- OPHN1 (oligophrenin 1)
- SH3BP1 (SH3 domain binding protein 1)
- SLC9A3R1 (SLC9A3 regulator 1)
